Adult Pilocytic Astrocytoma
Homo sapiens, Harmonizome dataset DisGeNET Gene-Disease Associations

Link: https://www.disgenet.org/browser/0/1/0/C0280781
Set type: disease
Association: gene-disease associations curated from genetic association studies
Measurement: genetic association by data aggregation from genome-wide association and other genetic association studies

Genes (91):
SGSM3, SAGE1, GIT2, GADL1, POLDIP2, EGFR, HIF1A, CIT, IGF2BP3, HRAS, PTPRZ1, ATRX, RNASE3, ERBB2, PBX3, CRK, ERBB4, KDR, PIK3CA, PIK3CG, RAMP2, SOX2, GTF2I, NKX2-1, NTRK2,
GFAP, APOD, AIMP2, S100B, KIT, ETV5, TP53, BRAF, HIPK2, DACT2, PTPN11, FGFR1, ALDH1L1, GRAP2, MIB1, FAM131B, ERBB3, MAPK14, MAP2K7, VEGFA, COL1A1, SOX10, ETV1, IDH2, MKI67,
SST, DCLK3, HEY2, HES1, ABCB1, FABP7, CD99, ASPRV1, PIK3CB, AHSA1, AZIN2, NF1, MAPK8, FGFR3, MATN2, CDKN2A, ADM, COL2A1, ZHX2, MAPK1, FLT1, PNKP, PTEN, PIK3CD, S100A1,
DCX, KRAS, IDH1, ZEB1, COL18A1, KIAA1549, TTF1, RAMP3, EPHB2, PARP1, FN1, AKT1, TXN, OLIG2, RAF1, RNF19A
